Organism: Drosophila melanogaster
Source: Alliance of Genome Resources curated wild-type expression

Genes expressed here (1):
- acj6 (abnormal chemosensory jump 6): (adult stage, in situ reporter) PMID:20808769; (adult stage, in situ reporter) PMID:18653555

Structure: adult antennal lobe projection neuron VM4 adPN
Adult uniglomerular antennal lobe projection neuron from the ad neuroblast lineage with dendrites that mainly innervate antennal lobe glomerulus VM4. It is born from the sixth division of neuroblast ALad1 during embryogenesis (Yu et al., 2010). There is one of these per hemisphere, it fasciculates with the medial antennal lobe tract and it is cholinergic (Bates et al., 2020).
Identifier: FBbt:00100378
Synonyms: VM4 adPN; VM4_adPN
Parent terms: is a persistent antennal lobe projection neuron; is a antennal lobe projection neuron to mushroom body; is a adult antennal lobe projection neuron to lateral horn; is a adult cholinergic neuron; is a adult antennal lobe projection neuron VM4; is a adult uniglomerular antennal lobe projection neuron adPN
